Organism: Mus musculus
Source: PathWhiz, Enrichment Map gene sets
Note: members projected from human orthologs

Genes (13):
Gcdh, Slc25a2, Aldh7a1, Slc7a2, Acat1, Pipox, Dlst, Aadat, Dld, Echs1, Dhtkd1, Aass, Hadh

Pathway: Lysine Degradation
Identifier: PW000029
